# regulation of superoxide dismutase activity (GO:1901668)

Organism: Homo sapiens
Source: miEAA, GO Annotations indirect mature

microRNAs (27):
- hsa-miR-1180-5p
- hsa-miR-1225-3p
- hsa-miR-1237-3p
- hsa-miR-1248
- hsa-miR-146b-3p
- hsa-miR-3182
- hsa-miR-339-5p
- hsa-miR-423-3p
- hsa-miR-4421
- hsa-miR-4433b-5p
- hsa-miR-4632-3p
- hsa-miR-4667-3p
- hsa-miR-4707-3p
- hsa-miR-4725-5p
- hsa-miR-4743-3p
- hsa-miR-5699-3p
- hsa-miR-593-3p
- hsa-miR-6779-3p
- hsa-miR-6808-3p
- hsa-miR-6818-3p
- hsa-miR-6845-3p
- hsa-miR-6868-3p
- hsa-miR-6888-3p
- hsa-miR-6895-3p
- hsa-miR-7108-3p
- hsa-miR-7114-3p
- hsa-miR-7973
